Organism: Homo sapiens
Source: Rat Genome Database disease ontology annotations
Evidence codes: IAGP association of genotype and phenotype

Genes annotated directly (2):
- GNAI3 (G protein subunit alpha i3): IAGP from ClinVar; IAGP from OMIM; IAGP from ClinVar PMID:22560091; 4 more
- PLCB4 (phospholipase C beta 4): IAGP from ClinVar PMID:22560091

Disease: Auriculocondylar Syndrome 1
Identifier: DOID:9002492
Synonyms: ARCND1; GNAI3-RELATED CONDITION
Parent terms: is a Auriculocondylar Syndrome
